PMC2268054__F1
Homo sapiens, Harmonizome dataset PFOCR Pathway Figure Associations 2024

Role of glycoprotein 130 (gp130) downstream signalling in the heart (Pathway Figure Optical Character Recognition, )

Study: PMC2268054
Link: https://pfocr.wikipathways.org/figures/PMC2268054__F1.html
Set type: pathway
Association: protein-pathway associations extracted from figures in published literature
Measurement: association by literature curation

Genes (8):
- GAB1 (GRB2 associated binding protein 1)
- GRB2 (growth factor receptor bound protein 2)
- IL11 (interleukin 11)
- JAK1 (Janus kinase 1)
- LIF (LIF interleukin 6 family cytokine)
- OSM (oncostatin M)
- STAT1 (signal transducer and activator of transcription 1)
- STAT3 (signal transducer and activator of transcription 3)
